alanyl aminopeptidase activity
Xenopus laevis, Gene Ontology annotations

Catalysis of the release of an N-terminal amino acid, preferentially alanine, from a wide range of peptides, amides and arylamides.

Identifier: GO:0016285
Synonyms: cytosol alanyl aminopeptidase activity
Parent terms: is a aminopeptidase activity
Aspect: molecular function
Evidence codes: IEA electronic annotation

Genes annotated directly (3):
- anpep.L (alanyl aminopeptidase, membrane L homeolog): enables, IEA
- npepps.L (aminopeptidase puromycin sensitive L homeolog): enables, IEA
- npepps.S (aminopeptidase puromycin sensitive S homeolog): enables, IEA
